Phenotype: failure of copulatory plug deposition
Species: Mus musculus
Database: Mouse Genome Informatics, Mammalian Phenotype annotations of single-gene genotypes
Description: inability to initiate and/or complete the deposition of a plug of sperm or other gelatinous material into the opening of the vulva by a male at the termination of copulation
Identifier: MP:0030983
Synonyms: absent copulatory plug deposition; absent vaginal plug deposition; failure of mating plug deposition
Parent terms: is a abnormal copulatory plug deposition

Genes whose perturbation gives this phenotype (6):
- Afp (alpha fetoprotein): Afp<tm2Ibmm>/Afp<tm2Ibmm> PMID:12297623; Afp<tm1Ibmm>/Afp<tm1Ibmm> PMID:12297623
- Ggt1 (gamma-glutamyltransferase 1): Ggt1<tm1Zuk>/Ggt1<tm1Zuk> PMID:11089562
- Hoxd (homeobox D cluster): Hoxd<tm1.1Ssp>/Hoxd<tm1.1Ssp> PMID:23760953
- Olfm1 (olfactomedin 1): Olfm1<tm1.1Lex>/Olfm1<tm1.1Lex> PMID:26107991
- Semg1 (semenogelin 1): Semg1<tm1Kemi>/Semg1<tm1Kemi> PMID:24591616
- Tgm4 (transglutaminase 4 (prostate)): Tgm4<tm1a(KOMP)Wtsi>/Tgm4<tm1a(KOMP)Wtsi> PMID:23341775
